Organism: Mus musculus (genes given as human orthologs)
Source: Harmonizome dataset ChEA Transcription Factor Binding Site Profiles
Set type: transcription factor binding site profile
Association: gene-transcription factor binding site profile associations from low-throughput or high-throughput transcription factor functional studies
Measurement: association by data aggregation

Genes (695):
ABCA3, ABCE1, ABHD13, ACAA1, ACAA2, ACAD10, ACBD4, ACP1, ACTB, ACTN4, ACTR3, ADAT2, AFG3L1P, AGBL5, AGER, AGO1, AIFM1, AKAP1, ALAS1, ALDH16A1, ALG5, ALG8, ALKBH5, ANAPC10, ANAPC16,
ANG, ANKRD26, ANKRD37, ANO6, AP1G1, AP3B1, APC, ARF1, ARHGDIA, ARID1A, ARIH1, ARK2N, ARL5A, ARL8B, ARMC6, ARPC1A, ARPC2, ASCC1, ASH1L, ATF4, ATG10, ATL3, ATP5MC2, ATP6V0D1, ATXN3,
ATXN7L3B, AURKA, AZI2, B3GALNT2, B3GNT1, B4GALT7, BANP, BBS2, BCAS2, BCL2L1, BDNF, BFAR, BPNT1, BRAF, BRAP, BRD2, BRK1, BTG1, C15orf40, C1D, C1orf35, C2CD5, C6orf136, C9orf40, CA7,
CACYBP, CAGE1, CAMK2D, CAMSAP2, CAPZA2, CARF, CASP2, CBX5, CBY1, CC2D1B, CCDC110, CCDC127, CCDC171, CCDC47, CCDC57, CCDC59, CCDC71L, CCDC91, CCDC92, CCDC93, CCNY, CCSER2, CDC50A, CDK12, CDKN1A,
CDT1, CEBPD, CEP250, CEP57L1, CEP78, CEP85, CFAP97, CFDP1, CHD9, CHERP, CHMP2A, CHMP3, CHMP7, CHP1, CIAO3, CIAPIN1, CILK1, CISD1, CITED2, CLK4, CLPTM1L, CLPX, CNOT9, CNPPD1, CNTLN,
COG2, COG6, COP1, COPS7B, COPS8, COQ2, COQ9, COX14, CPSF1, CRTC1, CSE1L, CSK, CSNK1A1, CSTF1, CTBP1, CTDSPL2, CTNNA3, CUL4A, CYCS, D2HGDH, DAP, DAP3, DCAF10, DCAF8, DCP1A,
DCPH1, DCTN5, DCUN1D2, DDHD2, DDIT4, DDX10, DDX42, DDX56, DFFB, DIP2B, DLGAP4, DNAJA3, DPH3, DPY30, DSN1, DTD2, DTWD1, DTX4, DUSP1, DYNC1LI1, DYNC2I2, E2F6, ECHDC1, EGF, EHMT1,
EID1, EIF1, EIF3A, EIF3E, EIF4A2, EIF5A, EIF5B, ELF1, EMC10, ENTPD6, EPC1, ERCC6L2, ERGIC3, ERLIN2, ESCO1, ESRRA, ESYT2, EXD1, EXOC2, EXOSC2, EXOSC8, EXT2, FADD, FAM162A, FAM227A,
FAM234B, FASTKD3, FAU, FBXO11, FBXO42, FBXO5, FBXO9, FBXW11, FERRY3, FGFR1OP2, FIGNL1, FKBP1A, FNBP4, FNDC3A, FOXO3, FRA10AC1, FSD1L, FUT8, G0S2, GARIN5A, GARS1, GCFC2, GET1, GFOD2, GGNBP2,
GLUD1, GMCL1, GNB1L, GNE, GNL3, GOLGA1, GOLGA7, GOT2, GPATCH11, GPBP1L1, GPR19, GTF2A1, GTF2F2, GTF3C1, GTPBP10, GXYLT1, HASPIN, HDAC2, HDLBP, HEATR3, HEATR5B, HERC4, HIBADH, HINFP, HLA-DMA,
HMGN1, HNRNPA1, HNRNPH1, HNRNPH3, HNRNPK, HNRNPL, HNRNPU, HNRNPUL2, HP1BP3, HSP90AA1, HSPA12A, HSPA5, IGHMBP2, ILF2, IMMT, ING1, INO80C, INSR, INTS10, INTS13, INTS2, INTS3, IPMK, IPO9, IQCC,
IRAK2, IRS2, ISCA1, JMJD4, KANSL1, KANSL3, KAT14, KATNIP, KDM3A, KDM3B, KDM4C, KDSR, KICS2, KIF5B, KIFC1, KLHDC4, KMT2C, KNL1, KPNA1, KPNA2, KPNB1, KRAS, LENG8, LIG4, LOC100505767,
LRP2BP, LSM11, LSM2, LSM7, LTBP2, MAGEB3, MAN1B1, MAP1LC3B, MAPKAP1, MBD1, MBTPS1, MCAT, MCM4, MCOLN1, MCPH1, MCRS1, MED23, MEF2B, MFSD1, MFSD11, MGA, MIA2, MICU2, MIS18A, MIX23,
MKKS, MKNK1, MLLT3, MLST8, MMAA, MMADHC, MOCS2, MOK, MORC2, MORC3, MORF4L1, MPC2, MRGBP, MRPL15, MRPL17, MRPL21, MRPL32, MRPL39, MRPL44, MRPL45, MRPL49, MRPL54, MRPL9, MRPS18B, MRPS23,
MRPS24, MRRF, MRS2, MSL2, MSRA, MTCH2, MTG1, MTRR, MVD, MYCBP, MYPOP, MYT1, NAA50, NABP1, NADK, NAE1, NANP, NAT10, NAXE, NCAPD3, NCOR1, NDEL1, NDRG3, NDUFAF4, NDUFB10,
NDUFS6, NEK4, NFAT5, NIPSNAP2, NOA1, NOL7, NOP56, NR1D2, NR3C1, NRF1, NSL1, NSMCE4A, NT5C3B, NUP50, NUP58, ODC1, OPA1, OXNAD1, P4HA1, P4HB, PABIR1, PAG1, PAIP2, PALB2, PAM,
PARK7, PARP6, PATL1, PAXBP1, PBRM1, PCBP1, PCCB, PCGF1, PCID2, PCIF1, PCMT1, PCMTD2, PCYT2, PDGFRA, PDIA5, PDS5B, PEX3, PFN1, PGAM1, PGRMC2, PHF12, PHOSPHO1, PIGP, PINK1, PITPNB,
PKD2L2, PKMYT1, PLCB1, PLEKHA8, PLEKHB1, PLEKHG2, PLK1, POLA2, POLG, POLG2, POLH, POLR2B, POLR2E, POLR2H, POLR2J, POLR3E, POLRMT, POMT1, POP7, PPIL4, PPP1R10, PPP1R12A, PPP3CA, PPP4R1L, PPP4R3A,
PPP6R1, PPP6R3, PREB, PRELID3B, PRKDC, PRMT2, PRMT5, PRPF3, PRPF39, PSMA2, PSMB2, PSMG1, PSTK, PTEN, PTK2, PTMA, PTPRU, RAB10, RAB12, RAB18, RAB32, RAB33B, RAB35, RABEP1, RABL6,
RAD21, RAD23A, RAD51AP1, RAD54B, RAF1, RANBP1, RANBP2, RANBP3, RAP1GDS1, RAP2A, RAP2B, RAPGEF6, RASAL2, RBAK, RBM17, RBM18, RBMX, RBSN, RETREG3, REV1, RFXANK, RIOK1, RMI1, RMND1, RNASE4,
RNF139, RNF149, RNF38, RNF8, ROCK1, ROPN1L, RPL14, RPL27, RPL38, RPS6KB1, RPUSD4, RRAGA, RTN3, RUNX2, RWDD1, RXRB, SACM1L, SAE1, SAMHD1, SAP18, SARS1, SDCBP, SDCCAG8, SDHA, SELENOI,
SELENOT, SENP3, SESN1, SETD4, SF1, SFT2D3, SGMS1, SGO1, SH3YL1, SHPRH, SLC10A7, SLC35B3, SLC39A10, SLC39A7, SLC9D1, SLX4IP, SMAD4, SMARCA4, SMARCC1, SMG9, SMIM7, SMYD3, SNAP23, SNAP47, SNRNP70,
SNX14, SNX18, SOCS4, SOD2, SP3, SPECC1L, SPG7, SPOP, SPPL2B, SRFBP1, SRRM1, SRSF1, SRSF2, SRSF5, SRSF7, SSH2, STAG1, STIM2, STRN3, STX12, STX16, STX7, SUGP2, SUMF2, SUMO2,
SUPT3H, SUSD6, SYS1, TASOR2, TATDN3, TAX1BP1, TBC1D7, TBK1, TBL1XR1, TBPL1, TDRD7, TEAD1, TENT2, TENT4A, TEX2, TFG, THAP12, THOC1, TIA1, TIMM21, TIMM29, TINF2, TLE1, TM9SF2, TMBIM4,
TMED3, TMED4, TMEM106B, TMEM106C, TMEM11, TMEM131, TMEM170A, TMX1, TMX3, TOB1, TOMM20, TOMM7, TOP2B, TRAP1, TRAPPC13, TRAPPC9, TRIM23, TRIM32, TRMT2A, TSGA10, TSLIG3A, TSNAX, TTC9C, TTYH2, TUBA1B,
TUBD1, TUBG1, TXNL4A, UBB, UBC, UBE2G1, UBE2I, UBR4, UBXN7, UGGT2, ULK2, UPF1, UQCRC1, URGCP, USP10, USP37, USP8, VAPB, VDAC3, VEGFA, VPS13A, VPS13C, VPS26B, WBP2, WBP4,
WDFY2, WDHD1, WDR12, WDR4, WDR43, WDR70, WDSUB1, WIPF2, WIPI2, WRN, WWOX, WWP1, XPA, XPO5, XRCC2, XTBD1, YARS2, YEATS4, YIPF2, YLPM1, YPEL5, YTHDF1, ZBED4, ZBTB21, ZBTB41,
ZBTB43, ZC3H14, ZC3H15, ZC3H8, ZCWPW1, ZFAND5, ZFAT, ZFP36L2, ZFYVE16, ZNF106, ZNF12, ZNF398, ZNF638, ZNF639, ZNF664, ZNF770, ZNF800, ZNFX1, ZSWIM6, ZXDC

Set: PPARG-23326641-C3H10T1-2-MOUSE
Study: PMID:23326641
